# muscle cell of muscle of Lawrence

Organism: Drosophila melanogaster
Source: FlyBase phenotype annotations (phenotypic class, or the anatomical structure affected)

Any muscle cell (FBbt:00005074) that is part of some muscle of Lawrence (FBbt:00059017).

Genes whose perturbation gives this phenotype (2):
- fru (fruitless): fru<NP0021> PMID:16281036; fru<1> PMID:8978612; fru<1> PMID:11514448; 17 more
- lin-28 (lin-28): lin-28<dF30> PMID:24963666

Identifier: FBbt:00003506
Parent terms: is a male abdominal muscle cell; part of muscle of Lawrence
